Kinase: TrkA/NTRK1
Species: Homo sapiens
Database: PTMsigDB
Category: kinase substrate sites curated by PhosphoSitePlus

Substrates and sites (6):
- CTNNB1 (catenin beta 1): Y142
- NTRK1 (neurotrophic receptor tyrosine kinase 1): Y490; Y674; Y670; Y675; Y751; Y785; Y680; Y496; Y681
- SH2B1 (SH2B adaptor protein 1): Y753
- SHC1 (SHC adaptor protein 1): Y317
- SHC3 (SHC adaptor protein 3): Y218; Y256; Y301; Y257; Y283; Y219
- STAT3 (signal transducer and activator of transcription 3): Y705
